Gene list: Danazol
Species: Homo sapiens
Database: Harmonizome dataset HMDB Metabolites of Enzymes
Description: A 17beta-hydroxy steroid that has formula C22H27NO2. (Chemical Entities of Biological Interest Ontology, CHEBI_4315)
Link: http://www.hmdb.ca/metabolites/HMDB02835
Set type: metabolite
Association: protein-metabolite associations by manual literature curation
Measurement: association by literature curation

Genes (7):
CCL2, CYP19A1, ESR1, GNRHR, GNRHR2, NAALADL1, SHBG
